GO term: mRNA 3'-UTR binding
Species: Dictyostelium discoideum
Database: Gene Ontology annotations
Description: Binding to a 3' untranslated region of an mRNA molecule.
Identifier: GO:0003730
Synonyms: mRNA 3' UTR binding
Parent terms: is a mRNA binding
Child terms with annotated genes: mRNA 3'-UTR AU-rich region binding (7)
Aspect: molecular function
Evidence codes: IBA biological aspect of ancestor; ISS sequence or structural similarity

Genes annotated directly (2):
- auh (enoyl-CoA hydratase/isomerase domain-containing protein): enables, ISS
- cpsf1 (CPSF domain-containing protein): enables, ISS

Genes annotated directly: enables, IBA (8):
- DDB_G0274523 (RNA recognition motif-containing protein RRM)
- DDB_G0275971 (hypothetical protein)
- DDB_G0289461 (endonuclease/exonuclease/phosphatase domain-containing protein)
- DDB_G0292472 (hypothetical protein)
- gemin5 (component of gems 5)
- pabpc1A (RNA recognition motif-containing protein RRM)
- pabpc1B (RNA recognition motif-containing protein RRM)
- pufA (RNA binding protein)

Further genes annotated to more specific terms (7):
DDB_G0271884, cpsf3, DDB_G0280251, DDB_G0289941, DDB_G0292692, DDB_G0269370, DDB_G0271100
